Cancer stem cell, Oral cavity, Oral squamous cell carcinoma
Homo sapiens, CellMarker 2.0

Papers: TGFβ induces stemness through non-canonical AKT-FOXO3a axis in oral squamous cell carcinoma. EBioMedicine 2019 (PMID 31629677)
Tissue: Oral cavity
Condition: Oral squamous cell carcinoma

Marker genes (1):
- SOX2 (SRY-box transcription factor 2): experiment (PMID 31629677)
